Gene set: gilberts
Species: Homo sapiens
Database: Harmonizome dataset GeneRIF Biological Term Annotations
Set type: biological term
Association: gene-biological term associations from literature-supported statements describing functions of genes
Measurement: association by literature curation

Genes (8):
- CD40LG (CD40 ligand)
- GPT (glutamic--pyruvic transaminase)
- HLA-DQA1 (major histocompatibility complex, class II, DQ alpha 1)
- HLA-DRB1 (major histocompatibility complex, class II, DR beta 1)
- UGT1A (UDP glucuronosyltransferase family 1 member A complex locus)
- UGT1A1 (UDP glucuronosyltransferase family 1 member A1)
- UGT1A6 (UDP glucuronosyltransferase family 1 member A6)
- UGT1A7 (UDP glucuronosyltransferase family 1 member A7)
